MutSalpha complex binding
Dictyostelium discoideum, Gene Ontology annotations

Binding to a MutSalpha mismatch repair complex.

Identifier: GO:0032407
Parent terms: is a mismatch repair complex binding
Aspect: molecular function
Evidence codes: ISS sequence or structural similarity

Genes annotated directly (1):
- mlh1 (MutL DNA mismatch repair protein): enables, ISS
